# embryonic organ development

Organism: Gallus gallus
Source: Gene Ontology annotations
Aspect: biological process
Evidence codes: IBA biological aspect of ancestor; IEA electronic annotation; IEP expression pattern; ISS sequence or structural similarity

Development, taking place during the embryonic phase, of a tissue or tissues that work together to perform a specific function or functions. Development pertains to the process whose specific outcome is the progression of a structure over time, from its formation to the mature structure. Organs are commonly observed as visibly distinct structures, but may also exist as loosely associated clusters of cells that work together to perform a specific function or functions.

Genes annotated directly (4):
- DIEXF (digestive organ expansion factor homolog (zebrafish)): involved in, IEA; ISS
- HSPA8 (heat shock protein family A (Hsp70) member 8): involved in, IEP PMID:9707581
- TGFB2 (transforming growth factor beta 2): involved in, IEP PMID:8167376
- TGFBR2 (transforming growth factor beta receptor 2): involved in, IEP PMID:8167376

Genes annotated directly: involved in, IEA (6):
CTNNB1, HSD17B7, HOXD4, HOXB7, PDGFRB, GDNF

Genes annotated directly: involved in, IBA (4):
GATA3 PBX4 TEAD3 TEAD4

Further genes annotated to more specific terms (130):
SOX11, SOBP, EN2, ALX1, ATVR1, WNT2B, CRB2, TBX3, OSR1, TPO, DLL1, NECTIN3, NIPBLZ, PROX1, PCK1, HOXB4, DSCAML1, SHH, NIPBL, DVL1, HOXA4, RBPMS2, CCDC39, PCSK5, VANGL2,
ID2, HES1, MTHFD1L, SMO, CER1, ALDH1A2, EFEMP1, GSC, POU3F4, SPARC, NPHP3, LHX1, ATF4, ACE, CDC40, TTC39C, WHRN, TH, ZIC1, DNAAF1, HOXD11, PLXNA4, TWIST1, TBC1D23, RPL10L,
NECTIN1, TCF21, HOXC11, NOG, KDM2B, FBN1, CCDC40, TGFB3, ZIC3, PRICKLE1, LRIG1, PITX2, PKDCCA, HOXA3, NBL1, HOXB9, PDZD7, LRIG2, STRA6, CLRN2, PDGFRA, WNT3A, IGF1, ECE1, HOXB3,
CDC42, KMT2A, KIT, TCAP, HOXD9, IRX5, EN1, IHH, SIX3, CHRD, MYO6, GNOT2, NEUROD1, ALDH1A3, FGFR2, EPHB2, MFAP2, LRIG3, KCNQ1, PHACTR4, ASB2, CHD7, SOX9, LOC121107687, TBX2,
NOTO, PCK2, GATA4, MYO3B, TMIE, COBL, KDR, SOX21, HOXA9, OTOP1, NOTCH2, HOXC9, WDR60, BLOC1S2, MFAP5, HOXD3, FBN2, ZFPM1, WNT11, HIPK2, PPIL1, A0A8V0XN14, TBX20, SALL1, CCDC103,
RYR2, NOTCH1, HOXA11, HOXA1, BMP4

Identifier: GO:0048568
Synonyms: embryonic organogenesis
Parent terms: is a animal organ development; part of embryo development
Child terms with annotated genes: notochord development (5); embryonic camera-type eye development (13); embryonic heart tube development (26); embryonic hemopoiesis (8); embryonic organ morphogenesis (106); embryonic digestive tract development (12); embryonic brain development (9)
